# Creutzfeldt-Jakob disease

Organism: Mus musculus
Source: Rat Genome Database disease ontology annotations
Evidence codes: IAGP association of genotype and phenotype; IEP expression pattern; ISO sequence orthology

A rare transmissible encephalopathy most prevalent between the ages of 50 and 70 years. Affected individuals may present with sleep disturbances, personality changes, ATAXIA; APHASIA, visual loss, weakness, muscle atrophy, MYOCLONUS, progressive dementia, and death within one year of disease onset. A familial form exhibiting autosomal dominant inheritance and a new variant CJD (potentially associated with ENCEPHALOPATHY, BOVINE SPONGIFORM) have been described. Pathological features include prominent cerebellar and cerebral cortical spongiform degeneration and the presence of PRIONS. (From N Engl J Med, 1998 Dec 31;339(27))

Genes annotated directly (24):
- Aldh1a1 (aldehyde dehydrogenase family 1, subfamily A1): ISO from CTD PMID:23349890
- Atf6 (activating transcription factor 6): ISO from CTD PMID:23349890
- Cped1 (cadherin-like and PC-esterase domain containing 1): ISO from CTD PMID:23349890
- Ctss (cathepsin S): IEP PMID:12368333
- Galc (galactosylceramidase): ISO PMID:30009661
- Gm24896 (predicted gene, 24896): ISO from CTD PMID:23349890
- H2-Ab1 (histocompatibility 2, class II antigen A, beta 1): ISO from CTD | susceptibility, ISO from OMIM
- Il1a (interleukin 1 alpha): IEP PMID:8790403
- Klrc2 (killer cell lectin-like receptor subfamily C, member 2): ISO from CTD PMID:23349890
- Krt73 (keratin 73): ISO from CTD PMID:23349890
- Mapt (microtubule-associated protein tau): ISO PMID:27929120; ISO PMID:29368621; ISO PMID:30309804; 1 more
- Nefh (neurofilament, heavy polypeptide): ISO PMID:27929120
- Nefl (neurofilament, light polypeptide): ISO PMID:27929120; ISO PMID:29368621; ISO PMID:30309804; 1 more
- Prnp (prion protein): IAGP from MouseDO; ISO from OMIM; ISO from ClinVar PMID:10079068; 3 more
- Ptgs1 (prostaglandin-endoperoxide synthase 1): ISO PMID:12663931
- Ptgs2 (prostaglandin-endoperoxide synthase 2): ISO PMID:12663931
- S100b (S100 protein, beta polypeptide, neural): ISO PMID:20855493; ISO PMID:27929120
- Serpina3b (serine (or cysteine) peptidase inhibitor, clade A, member 3B): ISO PMID:29142239 | disease progression, IEP PMID:29142239
- Serpina3n (serine (or cysteine) peptidase inhibitor, clade A, member 3N): ISO PMID:29142239
- Snca (synuclein, alpha): ISO PMID:18625222
- Srd5a3 (steroid 5 alpha-reductase 3): ISO from CTD PMID:23349890
- Stx1a (syntaxin 1A (brain)): ISO PMID:10842016
- Tubb2a (tubulin, beta 2A class IIA): ISO from CTD PMID:23349890
- Ywhag (tyrosine 3-monooxygenase/tryptophan 5-monooxygenase activation protein, gamma polypeptide): ISO PMID:27929120; ISO PMID:30309804; ISO PMID:31541342

Further genes annotated to more specific terms (2):
- Gucy1b1 (guanylate cyclase 1, soluble, beta 1)
- Eif2ak2 (eukaryotic translation initiation factor 2-alpha kinase 2)

Identifier: DOID:11949
Synonyms: CJD; Creutzfeldt Jacob Disease; Creutzfeldt Jacob syndrome; Creutzfeldt-Jakob syndrome; familial Creutzfeldt Jakob disease; familial Creutzfeldt-Jakob diseases
Parent terms: is a dementia; is a prion disease
Child terms with annotated genes: Sporadic Creutzfeldt-Jakob Disease (7)
